Organism: Caenorhabditis elegans
Source: WormEnrichr library Coexpression Predicted GO Biological Process 2018
Set type: genes predicted for the term from their co-expression with genes already linked to it

Genes (180):
F43B10.1, zfh-2, tftc-1, ttx-1, hgap-2, rle-1, vps-50, unc-82, hecd-1, pigw-1, sec-23, B0198.3, pifk-1A, gck-4, gbf-1, sel-2, ntl-3, madd-2, unc-34, dhhc-8, laf-1, aex-3, vab-19, unc-60, Y54E2A.4,
exc-7, K02F3.2, nprt-1, lin-59, slo-1, rpm-1, lam-2, agef-1, egl-44, cst-2, unc-44, pph-5, hlb-1, crb-1, egl-10, unc-16, syg-1, egl-4, ajm-1, top-3B, jac-1, apa-2, phkb-1, lin-36, aat-3,
cnt-1, nhr-48, atx-2, unc-33, dhhc-7, rack-1, camt-1, unc-73, Y59C2A.2, fzr-1, nhl-1, mrck-1, par-1, nxf-1, sam-10, sec-16A.1, copa-1, ccct-1, ten-1, mca-3, ama-1, nkb-1, dyn-1, hda-4, dep-1,
sqd-1, mig-6, kin-2, tfg-1, ntl-4, ssl-1, rga-4, egl-30, C24A8.6, taf-6.2, myo-3, afd-1, dys-1, emb-9, gck-3, nep-2, zoo-1, sec-16A.2, cdh-3, ddr-1, pry-1, ptp-3, rbc-1, sca-1, zfp-1,
spc-1, itsn-1, eat-17, copb-1, dlg-1, sup-26, gpb-1, let-526, vab-1, tbc-14, rho-1, pad-1, rde-12, pat-4, deb-1, eat-6, wve-1, cmtr-1, lin-17, tol-1, ego-2, let-805, egl-8, smp-1, let-711,
sma-9, chc-1, siah-1, tln-1, cpna-1, tbc-17, rab-1, plc-1, F26A10.2, set-16, skn-1, shn-1, let-2, tax-6, Y41D4A.4, pod-2, unc-116, lin-14, max-2, unc-70, zag-1, nhl-2, cbp-1, M04F3.5, pcf-11,
rin-1, eps-8, myrf-2, plx-1, unc-52, hxk-2, tub-2, unc-53, rabx-5, daf-8, sup-37, epg-3, plx-2, etr-1, hpo-11, cfi-1, col-99, magi-1, vab-10, eef-1A.2, pezo-1, mbl-1, pitr-1, unc-14, syg-2,
unc-51, copb-2, gap-3, tsg-101, unc-11

Gene set: negative regulation of protein depolymerization (GO:1901880)
